# Sterile multifocal osteomyelitis with periostitis and pustulosis

Organism: Homo sapiens
Source: Orphanet rare diseases and associated genes

Sterile multifocal osteomyelitis with periostitis and pustulosis is a rare, severe, genetic autoinflammatory syndrome characterized by usually neonatal onset of generalized neutrophilic cutaneous pustulosis and severe, recurrent, multifocal, aseptic osteomyelitis with marked periostitis, typically affecting distal ribs, long bones and vertebral bodies. High levels of acute-phase reactants (with no fever associated) and onychosis are frequently observed additional features.

Associated genes (1):
- IL1RN (interleukin 1 receptor antagonist): disease-causing germline mutation(s), PMID:19494218

Identifier: ORPHA:210115
Parent terms: is a Genetic inflammatory or rheumatoid-like osteoarthropathy; is a Genetic autoinflammatory syndrome with skin involvement; is a Autoinflammatory syndrome with immune deficiency; is a Rare hereditary autoinflammatory disease; is a Autoinflammatory syndrome with skin involvement; is a Pyogenic autoinflammatory syndrome; is a Pyogenic autoinflammatory syndrome of childhood
